cardiac chamber formation
Danio rerio, ZFIN single-gene phenotypes, by affected structure or process

The developmental process pertaining to the initial formation of a cardiac chamber from unspecified parts. A cardiac chamber is an enclosed cavity within the heart.

Identifier: GO:0003207
Synonyms: heart chamber formation
Parent terms: is a anatomical structure formation involved in morphogenesis; part of cardiac chamber morphogenesis
Child terms with annotated genes: bulbus arteriosus formation (1)
Aspect: biological process

Genes whose perturbation gives this phenotype (3):
- ddx39ab (DExD-box helicase 39Ab): (process quality) ddx39ab<nju203Gt/nju203Gt> ZDB-PUB-180418-14
- fer1l6 (fer-1 like family member 6): (process quality) WT + MO1-fer1l6 ZDB-PUB-181206-11
- tnni1b (troponin I type 1b (skeletal, slow)): (process quality) AB + MO3-tnni1b ZDB-PUB-130722-20

Further genes annotated to more specific terms (1):
cadm4
